# colonic necrosis

Organism: Mus musculus
Source: Mouse Genome Informatics, Mammalian Phenotype annotations of single-gene genotypes

morphological changes resulting from pathological death of some or all colon tissue; usually due to irreversible damage

Genes whose perturbation gives this phenotype (5):
- Mirc32: Mirc32<tm1.2Jtm>/Mirc32<tm1.2Jtm> PMID:24855947
- Nr5a2 (nuclear receptor subfamily 5, group A, member 2): Nr5a2<tm1Auw>/Nr5a2<+> PMID:17670946
- Rorc (RAR-related orphan receptor gamma): Rorc<tm1Litt>/Rorc<tm1Litt> PMID:20226692
- Tgfb1 (transforming growth factor, beta 1): Tgfb1<tm1N>/Tgfb1<tm1N> PMID:8421714
- Tlr2 (toll-like receptor 2): Tlr2<tm1Kir>/Tlr2<tm1Kir> PMID:20885960

Identifier: MP:0001652
Synonyms: necrotic colon
Parent terms: is a abnormal colon morphology
